# adenylate cyclase-inhibiting G protein-coupled receptor signaling pathway (GO:0007193)

Organism: Homo sapiens
Source: miEAA, GO Annotations indirect mature

microRNAs (387):
hsa-miR-6886-3p hsa-miR-6892-3p hsa-miR-6090 hsa-miR-199a-5p hsa-miR-1225-3p hsa-miR-4783-3p hsa-miR-887-5p hsa-miR-676-5p hsa-miR-4749-5p hsa-miR-4467 hsa-miR-6817-3p hsa-miR-3929 hsa-miR-7111-5p hsa-miR-365b-3p hsa-miR-7152-5p hsa-miR-30c-2-3p hsa-miR-3679-3p hsa-miR-4485-3p hsa-miR-634 hsa-miR-20b-3p hsa-miR-4284 hsa-miR-103a-3p hsa-miR-6511a-5p hsa-miR-6807-5p hsa-miR-6798-5p
hsa-miR-4714-5p hsa-miR-3126-5p hsa-miR-7977 hsa-let-7e-5p hsa-miR-6822-3p hsa-miR-6833-5p hsa-miR-605-3p hsa-miR-6840-3p hsa-miR-6772-5p hsa-let-7f-5p hsa-miR-466 hsa-miR-215-3p hsa-miR-186-5p hsa-miR-6873-3p hsa-miR-5590-5p hsa-miR-6883-5p hsa-miR-6870-5p hsa-miR-491-3p hsa-miR-378a-5p hsa-miR-6799-5p hsa-miR-450b-5p hsa-miR-3664-3p hsa-miR-4723-5p hsa-miR-877-3p hsa-miR-4268
hsa-miR-4310 hsa-miR-183-5p hsa-miR-331-3p hsa-miR-3619-3p hsa-miR-210-3p hsa-miR-4318 hsa-miR-616-5p hsa-miR-3122 hsa-miR-93-5p hsa-miR-431-5p hsa-miR-4423-5p hsa-miR-3680-3p hsa-miR-4466 hsa-miR-3935 hsa-miR-507 hsa-miR-4690-3p hsa-miR-302f hsa-miR-625-5p hsa-miR-4768-3p hsa-miR-146a-3p hsa-miR-5008-3p hsa-miR-550a-3-5p hsa-miR-1253 hsa-miR-6752-3p hsa-miR-6737-3p
hsa-miR-6878-3p hsa-miR-107 hsa-miR-7157-5p hsa-miR-3183 hsa-miR-204-5p hsa-miR-6793-3p hsa-miR-4776-3p hsa-miR-938 hsa-miR-593-5p hsa-miR-4753-5p hsa-miR-8485 hsa-miR-6516-5p hsa-miR-597-5p hsa-miR-510-5p hsa-miR-5010-5p hsa-miR-218-5p hsa-miR-23a-3p hsa-miR-6806-5p hsa-miR-125a-5p hsa-miR-6785-5p hsa-miR-141-5p hsa-miR-4757-5p hsa-miR-3689a-3p hsa-miR-7106-3p hsa-miR-6816-5p
hsa-miR-6884-5p hsa-miR-6873-5p hsa-miR-329-3p hsa-miR-6812-3p hsa-miR-143-5p hsa-miR-371a-5p hsa-miR-6787-5p hsa-miR-3689b-3p hsa-miR-760 hsa-miR-26b-5p hsa-miR-5698 hsa-miR-6780a-3p hsa-miR-4668-5p hsa-miR-935 hsa-miR-4448 hsa-miR-5685 hsa-miR-338-3p hsa-miR-4730 hsa-miR-7106-5p hsa-miR-7110-3p hsa-miR-4458 hsa-miR-3190-3p hsa-miR-324-5p hsa-miR-1827 hsa-miR-4649-3p
hsa-miR-6827-5p hsa-miR-409-5p hsa-miR-214-5p hsa-miR-3689c hsa-miR-4514 hsa-miR-298 hsa-miR-30c-1-3p hsa-miR-3135b hsa-miR-5089-3p hsa-miR-138-5p hsa-miR-451b hsa-miR-372-5p hsa-miR-580-3p hsa-miR-519d-3p hsa-miR-1200 hsa-miR-362-3p hsa-miR-320c hsa-miR-558 hsa-miR-3616-3p hsa-miR-6786-3p hsa-miR-30a-5p hsa-miR-324-3p hsa-miR-7162-3p hsa-miR-3913-5p hsa-miR-96-5p
hsa-miR-1233-3p hsa-miR-3137 hsa-miR-1273h-5p hsa-miR-4790-3p hsa-miR-4487 hsa-miR-6801-3p hsa-miR-125b-5p hsa-miR-3074-5p hsa-miR-1237-5p hsa-miR-8055 hsa-miR-3180 hsa-miR-3613-3p hsa-miR-6744-3p hsa-miR-200c-3p hsa-miR-7157-3p hsa-miR-6514-3p hsa-miR-1266-5p hsa-miR-20b-5p hsa-miR-23b-3p hsa-miR-20a-5p hsa-miR-550b-2-5p hsa-miR-1910-3p hsa-miR-6513-5p hsa-miR-191-5p hsa-miR-3157-3p
hsa-miR-3934-5p hsa-miR-603 hsa-miR-2276-5p hsa-miR-1972 hsa-miR-6126 hsa-miR-4294 hsa-miR-199b-5p hsa-miR-4685-3p hsa-miR-6779-5p hsa-miR-4659a-5p hsa-miR-34c-5p hsa-miR-19b-3p hsa-miR-3941 hsa-miR-8072 hsa-miR-6890-3p hsa-miR-3160-3p hsa-miR-24-3p hsa-miR-873-5p hsa-miR-6086 hsa-miR-2467-3p hsa-miR-148b-3p hsa-miR-6769b-3p hsa-miR-130a-5p hsa-miR-3196 hsa-miR-1249-5p
hsa-let-7b-5p hsa-let-7c-5p hsa-let-7d-5p hsa-miR-92b-5p hsa-miR-544b hsa-miR-550a-5p hsa-miR-3922-5p hsa-miR-129-5p hsa-miR-29b-1-5p hsa-miR-4328 hsa-miR-4643 hsa-miR-124-3p hsa-miR-6821-3p hsa-miR-6889-5p hsa-miR-335-5p hsa-miR-6790-3p hsa-miR-215-5p hsa-miR-192-5p hsa-miR-30b-5p hsa-let-7a-5p hsa-miR-4766-5p hsa-miR-144-5p hsa-miR-222-3p hsa-miR-6881-3p hsa-miR-3652
hsa-miR-4488 hsa-miR-219b-5p hsa-miR-3180-3p hsa-miR-4447 hsa-miR-202-3p hsa-miR-6880-5p hsa-miR-6823-5p hsa-miR-3934-3p hsa-miR-377-3p hsa-miR-4493 hsa-miR-339-5p hsa-miR-4427 hsa-miR-6773-3p hsa-miR-1248 hsa-miR-4665-5p hsa-miR-5088-3p hsa-miR-485-5p hsa-miR-4287 hsa-miR-130b-3p hsa-miR-149-5p hsa-miR-6832-3p hsa-miR-4784 hsa-miR-3667-3p hsa-miR-5196-3p hsa-miR-3650
hsa-miR-5197-3p hsa-miR-6885-3p hsa-miR-6729-3p hsa-miR-665 hsa-miR-4500 hsa-miR-615-3p hsa-miR-1275 hsa-miR-365a-3p hsa-miR-648 hsa-miR-4472 hsa-miR-320d hsa-miR-1197 hsa-miR-4680-5p hsa-miR-675-5p hsa-miR-940 hsa-miR-1271-3p hsa-miR-7114-5p hsa-miR-6734-3p hsa-miR-1908-5p hsa-miR-577 hsa-miR-338-5p hsa-miR-181a-5p hsa-miR-4530 hsa-miR-592 hsa-miR-7160-5p
hsa-miR-718 hsa-miR-922 hsa-miR-4518 hsa-miR-1-3p hsa-miR-512-5p hsa-miR-6770-5p hsa-miR-125a-3p hsa-miR-122-5p hsa-miR-30c-5p hsa-miR-3960 hsa-miR-3691-3p hsa-miR-504-3p hsa-miR-4525 hsa-miR-182-5p hsa-miR-6875-5p hsa-miR-874-3p hsa-miR-98-5p hsa-miR-557 hsa-miR-6770-3p hsa-miR-30b-3p hsa-miR-1343-5p hsa-miR-6778-3p hsa-miR-6733-3p hsa-miR-4659b-5p hsa-miR-583
hsa-miR-3140-5p hsa-miR-1267 hsa-miR-23c hsa-miR-6847-3p hsa-miR-6825-5p hsa-miR-149-3p hsa-miR-6780a-5p hsa-miR-599 hsa-let-7g-5p hsa-miR-574-5p hsa-miR-377-5p hsa-miR-7111-3p hsa-miR-3937 hsa-miR-4706 hsa-miR-939-5p hsa-miR-367-5p hsa-miR-4672 hsa-miR-663a hsa-miR-106b-5p hsa-miR-17-5p hsa-miR-4430 hsa-miR-4539 hsa-miR-27b-3p hsa-let-7i-5p hsa-miR-3689d
hsa-miR-4723-3p hsa-miR-4319 hsa-miR-640 hsa-miR-4728-5p hsa-miR-6879-3p hsa-miR-4719 hsa-miR-320a-3p hsa-miR-6749-3p hsa-miR-92b-3p hsa-miR-6499-3p hsa-miR-216a-5p hsa-miR-3911 hsa-miR-7847-3p hsa-miR-3065-3p hsa-miR-4692 hsa-miR-6893-5p hsa-miR-483-3p hsa-miR-4302 hsa-miR-9-3p hsa-miR-27a-3p hsa-miR-455-3p hsa-miR-6772-3p hsa-miR-500b-3p hsa-let-7d-3p hsa-miR-3150b-3p
hsa-miR-6515-5p hsa-miR-6810-3p hsa-miR-30e-5p hsa-miR-6501-5p hsa-miR-8057 hsa-miR-764 hsa-miR-373-5p hsa-miR-1288-5p hsa-miR-1178-3p hsa-miR-124-5p hsa-miR-6777-5p hsa-miR-4697-5p hsa-miR-19a-3p hsa-miR-6887-3p hsa-miR-30d-5p hsa-miR-4746-3p hsa-miR-196b-5p hsa-miR-371b-5p hsa-miR-374a-5p hsa-miR-6134 hsa-miR-642a-5p hsa-miR-4717-5p hsa-miR-5680 hsa-miR-6811-3p hsa-miR-6867-5p
hsa-miR-450a-1-3p hsa-miR-744-3p hsa-miR-92a-2-5p hsa-miR-7113-3p hsa-miR-211-5p hsa-miR-6788-5p hsa-miR-6808-5p hsa-miR-4478 hsa-miR-383-3p hsa-miR-6797-5p hsa-miR-6851-5p hsa-miR-4722-5p
